dorsal fin lepidotrichium
Danio rerio, ZFIN single-gene phenotypes, by affected structure or process

Lepidotrichium which is part of the dorsal fin.  Bony, bilaterally paired segmented dermal ossification extending distally from the endoskeletal supports.  They develop around actinotrichia as part of the dermal exoskeleton.

Identifier: ZFA:0001418
Synonyms: dorsal fin lepidotrichia; dorsal fin ray
Parent terms: is a lepidotrichium; part of dorsal fin skeleton
Aspect: zebrafish anatomy

Genes whose perturbation gives this phenotype (4):
- col22a1 (collagen, type XXII, alpha 1): (undulate) col22a1<j131/j131>; y1Tg/y1Tg ZDB-PUB-090616-31
- rspo2 (R-spondin 2): (absent) rspo2<js201/js201> ZDB-PUB-141203-53
- sh3pxd2b (SH3 and PX domains 2B): (decreased angle to trunk) sh3pxd2b<zf3422/zf3422> (AB) ZDB-PUB-201126-3
- vav2 (vav guanine nucleotide exchange factor 2): (decreased length) vav2<ty127/+> ZDB-PUB-970108-4; (malformed) vav2<ty127/+> ZDB-PUB-970108-4; (decreased amount) vav2<ty127/+> ZDB-PUB-970108-4
